Organism: Sus scrofa
Source: Gene Ontology annotations
Aspect: biological process
Evidence codes: IBA biological aspect of ancestor

Genes annotated directly (1):
- FGA (fibrinogen alpha chain): involved in, IBA

GO term: blood coagulation, common pathway
A protein activation cascade that contributes to blood coagulation and consists of events leading from the formation of activated Factor Xa by either the intrinsic or extrinsic pathway, to the formation of active thrombin, the cleavage of fibrinogen by thrombin, and the formation of cleaved fibrin into a stable multimeric, cross-linked complex.
Identifier: GO:0072377
Parent terms: is a protein activation cascade; part of blood coagulation, fibrin clot formation
